microRNA set: podosome (GO:0002102)
Species: Mus musculus
Database: miEAA, GO Annotations indirect mature

microRNAs (26):
- mmu-miR-362-3p
- mmu-miR-149-5p
- mmu-miR-203-3p
- mmu-miR-5101
- mmu-miR-1955-3p
- mmu-miR-15a-5p
- mmu-miR-340-5p
- mmu-miR-692
- mmu-miR-34c-5p
- mmu-miR-3961
- mmu-miR-329-3p
- mmu-miR-669b-5p
- mmu-miR-143-3p
- mmu-miR-541-5p
- mmu-miR-686
- mmu-miR-486b-5p
- mmu-miR-486a-5p
- mmu-miR-3572-3p
- mmu-miR-466i-3p
- mmu-miR-124-3p
- mmu-miR-136-5p
- mmu-miR-26a-5p
- mmu-miR-34b-5p
- mmu-miR-582-5p
- mmu-miR-129-5p
- mmu-miR-34a-5p
